Organism: Macaca mulatta
Source: Gene Ontology annotations
Aspect: biological process
Evidence codes: IBA biological aspect of ancestor; IEA electronic annotation; ISS sequence or structural similarity

Genes annotated directly (3):
- MRGPRX2 (MAS related GPR family member X2): involved in, ISS
- LCP2 (lymphocyte cytosolic protein 2): involved in, IBA
- RHOH (ras homolog family member H): involved in, IEA

Further genes annotated to more specific terms (11):
- CLNK (cytokine dependent hematopoietic cell linker)
- FCER1A (Fc epsilon receptor Ia)
- GNAI1 (G protein subunit alpha i1)
- GNAQ (G protein subunit alpha q)
- GRP (gastrin releasing peptide)
- KIT (KIT proto-oncogene, receptor tyrosine kinase)
- NR4A3 (nuclear receptor subfamily 4 group A member 3)
- RAB44 (RAB44, member RAS oncogene family)
- SCN11A (sodium voltage-gated channel alpha subunit 11)
- SLC18A2 (solute carrier family 18 member A2)
- SNAP23 (synaptosome associated protein 23)

GO term: mast cell activation
The change in morphology and behavior of a mast cell resulting from exposure to a cytokine, chemokine, soluble factor, or to (at least in mammals) an antigen which the mast cell has specifically bound via IgE bound to Fc-epsilonRI receptors.
Identifier: GO:0045576
Parent terms: is a myeloid leukocyte activation
Child terms with annotated genes: mast cell activation involved in immune response (12)
